negative regulation of retinal cell programmed cell death
Danio rerio, Gene Ontology annotations

Any process that stops, prevents, or reduces the frequency, rate or extent of programmed cell death that occurs in the retina.

Identifier: GO:0046671
Synonyms: down regulation of retinal programmed cell death; down-regulation of retinal programmed cell death; downregulation of retinal programmed cell death; negative regulation of retinal programmed cell death
Parent terms: is a negative regulation of programmed cell death; is a regulation of retinal cell programmed cell death; is a negative regulation of developmental process
Regulates: negatively regulates retinal cell programmed cell death
Aspect: biological process
Evidence codes: IMP mutant phenotype

Genes annotated directly (1):
- crx (cone-rod homeobox): acts upstream of or within, IMP PMID:15081370
